Organism: Canis lupus familiaris
Source: Gene Ontology annotations
Aspect: cellular component
Evidence codes: IEA electronic annotation

Genes annotated directly (1):
- UBQLN4 (ubiquilin 4): colocalizes with, IEA

GO term: cytosolic proteasome complex
A proteasome complex found in the cytosol of a cell.
Identifier: GO:0031597
Parent terms: is a proteasome complex; part of cytosol
